Ghosal hematodiaphyseal syndrome
Rattus norvegicus, Alliance of Genome Resources disease annotations

A syndrome characterized by increased bone density with predominant diaphyseal involvement and aregenerative corticosteroid-sensitive anemia that has material basis in homozygous or compound heterozygous mutation in TBXAS1 on chromosome 7q34.

Identifier: DOID:0112251
Synonyms: diaphyseal dysplasia-anemia syndrome; GHDD; Ghosal Hematodiaphyseal Dysplasia; Ghosal Syndrome; TBXAS1-RELATED CONDITION
Parent terms: is a autosomal recessive disease; is a syndrome; is a osteochondrodysplasia; is a Refractory Anemia
Evidence codes: IEA electronic annotation

Associated genes (1):
- Tbxas1 (thromboxane A synthase 1): implicated via orthology, IEA based on TBXAS1 (Hsa)
